procollagen galactosyltransferase activity
Canis lupus familiaris, Gene Ontology annotations

Catalysis of the reaction: UDP-galactose + procollagen 5-hydroxy-L-lysine = UDP + procollagen 5-(D-galactosyloxy)-L-lysine.

Identifier: GO:0050211
Parent terms: is a UDP-galactosyltransferase activity; is a catalytic activity, acting on a protein
Aspect: molecular function
Evidence codes: IBA biological aspect of ancestor; IEA electronic annotation

Genes annotated directly (2):
- COLGALT1 (collagen beta(1-O)galactosyltransferase 1): enables, IEA; IBA
- COLGALT2 (collagen beta(1-O)galactosyltransferase 2): enables, IBA; IEA

Shown not to apply (1):
- CERCAM (cerebral endothelial cell adhesion molecule): enables, IBA
